Set: PMC9538974-JCB 202111137 TableS3.xlsx-AD16 EX527 Up Genes GO BP-Unnamed 25
Species: Homo sapiens
Database: Enrichr library Rummagene signatures
Study: PMC9538974
Set type: gene sets mined from supplementary tables of open-access papers
Resource: https://rummagene.com/

Labelled up (12):
- INSR (insulin receptor)
- SLC9A1 (solute carrier family 9 member A1)
- IRS2 (insulin receptor substrate 2)
- BMP6 (bone morphogenetic protein 6)
- NTRK2 (neurotrophic receptor tyrosine kinase 2)
- PDGFRB (platelet derived growth factor receptor beta)
- FLNA (filamin A)
- NCOR1 (nuclear receptor corepressor 1)
- PPP1R9B (protein phosphatase 1 regulatory subunit 9B)
- MTOR (mechanistic target of rapamycin kinase)
- GBA1 (glucosylceramidase beta 1)
- CDH13 (cadherin 13)
